Organism: Drosophila melanogaster
Source: Alliance of Genome Resources curated wild-type expression

Genes expressed here (8):
- Ilk (Integrin linked kinase): (adult stage, in situ reporter) PMID:18199432
- Hsp60C (Heat shock protein 60C): (adult stage, immunohistochemistry) PMID:18386820
- cher (cheerio): (adult stage, immunohistochemistry) PMID:18199432
- Zasp66 (Z band alternatively spliced PDZ-motif protein 66): (adult stage, in situ reporter) PMID:18199432; (adult stage, in situ reporter)
- mys (myospheroid): (adult stage, immunohistochemistry) PMID:18199432
- sls (sallimus): (adult stage, immunohistochemistry) PMID:18199432
- Zasp52 (Z band alternatively spliced PDZ-motif protein 52): (adult stage, in situ reporter); (adult stage, in situ reporter) PMID:18199432
- bt (bent): (adult stage, immunohistochemistry) PMID:18199432

Structure: ovarian sheath muscle cell
Muscle cell of a muscle that is part of the adult ovarian sheath. This is found in the median layer of the sheath, with discontinuous circular muscle found closest to the ovariole and occasional longitudinal fibers in the outer part of the median layer of the sheath (Cummings, 1973).
Identifier: FBbt:00003557
Parent terms: is a gonadal sheath muscle cell; is a ovarian sheath cell
